Organism: Homo sapiens
Source: Harmonizome dataset COSMIC Cell Line Gene Mutation Profiles
Set type: cell line
Association: gene-cell line associations by mutation of gene in cell line
Measurement: gene mutation by data aggregation

Genes (1416):
A1CF, A2ML1, A4GALT, AASS, ABCA10, ABCA8, ABCB9, ABHD16B, ACACB, ACAD9, ACAN, ACHE, ACOD1, ACOT11, ACP3, ACRBP, ACTL6B, ACVR2A, ADAD2, ADAM10, ADAM11, ADAM17, ADAM18, ADAM21, ADAM22,
ADAM33, ADAM9, ADAMTS20, ADAMTS9, ADAMTSL4, ADAP1, ADAR, ADCY10, ADCY3, ADCY6, ADGB, ADGRA1, ADGRF1, ADGRF5, ADGRG3, ADGRL3, ADGRV1, ADK, ADPRHL1, ADRA1D, AFAP1L1, AFDN, AGBL2, AGBL5, AGO1,
AHCTF1, AICDA, AIRE, AKAP4, ALDH1L1, ALDOA, ALPK2, ALS2, AMDHD2, ANAPC5, ANGPT2, ANKFN1, ANKHD1, ANKHD1-EIF4EBP3, ANKRD18A, ANKRD55, ANKRD62, ANKS1A, ANXA6, AP3D1, AP4B1, AP4E1, APBB1IP, APEX2, APOB,
APOBEC3D, APOBEC3H, APOBR, AQP7, AQR, ARB2A, AREL1, ARFGEF3, ARHGAP1, ARHGAP25, ARHGAP33, ARHGAP44, ARHGEF11, ARHGEF26, ARID1A, ARID5A, ARID5B, ARL13B, ARMC2, ARMC8, ARPP21, ARSK, ASPG, ASPM, ASPSCR1,
ASTN1, ATG12, ATG5, ATP11B, ATP13A1, ATP1A2, ATP1B4, ATP6V1A, ATP6V1B2, ATP8A2, ATP8B4, ATRNL1, ATXN1, ATXN2L, ATXN7L1, AVPR1B, AXDND1, B4GALT1, BAIAP3, BAX, BBOX1, BBS2, BBS9, BCAP29, BCL11A,
BCL11B, BCL2, BCL9, BCLAF1, BDNF, BDP1, BHLHE40, BIN3, BIRC6, BLMH, BOD1L1, BOLL, BPTF, BRCA2, BRD2, BSN, BTBD7, BTN3A1, BZW2, C1QTNF3, C1R, C1RL, C2, C2CD3, C3,
C4A, C4B, C9, CA10, CA14, CACNA1A, CACNA1C, CACNA1E, CACNA1G, CACNA1H, CACNA1I, CACNB4, CADPS2, CALCOCO1, CAPN13, CAPN15, CAPN3, CAPN5, CAPN6, CAPZB, CASC3, CASP5, CATSPER3, CATSPERB, CBLB,
CBLC, CBLL1, CBX8, CBY2, CC2D1A, CCDC141, CCDC33, CCDC77, CCDC9, CCN3, CCNH, CCNT1, CCP110, CCT3, CCT8L2, CD163, CD163L1, CD180, CD1D, CD2, CD22, CD248, CD300E, CDA, CDC25A,
CDCA7L, CDK13, CDS1, CELA3A, CELA3B, CELSR1, CELSR3, CENATAC, CENPI, CEP131, CEP152, CEP170B, CEP19, CEP350, CEP78, CEP95, CERKL, CERT1, CETN1, CFAP44, CFAP74, CFH, CHAT, CHCHD2, CHD6,
CHD9, CHI3L1, CHID1, CHP2, CHPF2, CHRM3, CHRM4, CIAPIN1, CIB2, CIBAR1, CKAP5, CLCN2, CLCNKA, CLDN1, CLEC16A, CLEC18B, CLEC4D, CLN3, CLSTN1, CMYA5, CNGB1, CNST, CNTN1, CNTN4, CNTN5,
CNTRL, COBLL1, COL11A2, COL14A1, COL22A1, COL4A5, COL6A3, COL9A1, COPA, COPS3, COX19, CPAMD8, CPEB1, CPNE4, CPOX, CPS1, CPXM1, CRB1, CREB1, CREBBP, CRISP2, CRY2, CRYBB2, CSMD1, CSMD2,
CSN1S1, CSPG4, CST2, CTNND2, CTSB, CTSE, CUL4A, CUL5, CUL9, CUX2, CXXC5, CYB5A, CYBB, CYBRD1, CYFIP2, CYP3A4, CYP4F11, CYP7B1, DAB1, DAB2, DAXX, DCAF12L1, DCST1, DDR1, DDX4,
DDX54, DDX59, DEAF1, DENND1C, DENND2A, DENND4B, DEPDC1B, DEPDC5, DGKB, DGKG, DGKI, DGKZ, DHCR7, DHX9, DIAPH2, DICER1, DIP2B, DIP2C, DISP1, DLGAP1, DLGAP4, DLL4, DMRTA1, DMRTC2, DNAAF11,
DNAAF2, DNAAF3, DNAH1, DNAH10, DNAH11, DNAH17, DNAH5, DNAH6, DNAH7, DNAJA4, DNAJC10, DNM3, DNMT1, DNTTIP1, DOCK3, DOCK4, DOCK5, DOCK7, DOCK9, DPP10, DPY19L1, DRC11, DSC3, DSCAM, DSG3,
DSP, DST, DTL, DTNA, DUOX2, DUSP9, DYM, E2F5, E2F8, ECHDC1, ECI2, ECT2, EDEM2, EDIL3, EED, EFCAB6, EFNB2, EGR1, EHD3, EIF2B2, EIF4G1, ELANE, ELAPOR1, ELOA, ELOVL3,
ELP2, EMC3, EML1, EML6, EMP2, ENO2, ENSA, EP400, EPB41L1, EPB41L2, EPG5, EPHB3, EPHB6, EPS8, ERAP1, ERBB3, ERC2, ERICH6, ESF1, ESYT2, ESYT3, ETFA, ETV3, ETV7, EXO1,
EXOC1, EXOC4, EXOSC9, EXT2, F11, F13A1, F13B, F8, FAM120A, FAM168B, FAM170A, FAM221B, FAM227A, FAM47C, FAM76A, FAM90A1, FASN, FAT3, FBF1, FBN1, FBN3, FBXO11, FBXW2, FCER1A, FCGBP,
FCGR1A, FCGR3A, FCHO2, FCRLA, FER1L5, FEZF1, FGF19, FGF23, FGR, FHAD1, FHDC1, FHIP1A, FIGN, FKBP4, FLG, FLG2, FLII, FLNB, FLRT2, FMN2, FNDC1, FNIP2, FOSL1, FOXJ2, FOXN4,
FOXO1, FPR2, FRAS1, FREM2, FREM3, FRG2, FRMPD1, FRMPD2, FTSJ3, FUT7, FYCO1, G2E3, GABRA2, GALNT13, GALNT18, GBP4, GCNT2P1, GDF3, GDF7, GGT1, GIMAP8, GJA10, GJA8, GLB1, GLIS1,
GLIS3, GLP1R, GLRA3, GLUD2, GNAT2, GNS, GOLGA2, GOLPH3L, GOSR2, GP2, GPANK1, GPR31, GPR75, GPRC5A, GPRC6A, GPRIN3, GPS1, GREM2, GRHL1, GRID2, GRIK2, GRIN3B, GRIP2, GRM3, GRM4,
GRM8, GTF2F2, GTF2I, H1-2, HADH, HAS3, HCAR3, HCN1, HCN4, HDAC1, HEATR3, HEATR5A, HEATR6, HECW2, HERC2, HERPUD2, HES1, HGF, HGSNAT, HIPK3, HIVEP3, HLA-C, HLA-DMA, HLA-DRB5, HMG20A,
HNF4A, HOXA3, HP1BP3, HS3ST3A1, HSDL2, HSPA2, HSPA4, HSPA4L, HSPB3, HSPB9, HYDIN, ICOSLG, IER3, IFRD1, IFT56, IGDCC3, IGF1, IGF1R, IGF2, IGFL1, IGFN1, IGHV1OR21-1, IGLL1, IGSF10, IKBIP,
IKBKB, IKBKE, IL11RA, IL12A, IL17RC, IL20RA, IL27RA, IL3, IL4R, IMPA2, INMT, INO80C, INPPL1, INSR, INSRR, INTS4, IRAG1, ITGA8, ITGAL, ITGB3, ITGB4, ITGB6, ITGB7, ITGB8, ITK,
ITPR1, ITPRID1, IZUMO1R, JAKMIP1, JTB, KANSL1, KAT7, KCNA1, KCNB2, KCNG1, KCNG3, KCNH1, KCNH6, KCNH7, KCNJ12, KCNJ6, KCNMA1, KCTD14, KCTD18, KCTD2, KCTD9, KDM3A, KDM5A, KDM5D, KDM6A,
KHDRBS2, KHSRP, KIAA0319L, KIAA1191, KIAA1614, KIAA1671, KIF13A, KIF3C, KIF4A, KIF4B, KIR2DL1, KLF6, KLF8, KLHL18, KLHL24, KLHL42, KLRG1, KMT2C, KMT2E, KRT13, KRT15, KRT6A, KRT74, KRTAP10-11, KRTAP4-3,
LAMA1, LAMA4, LAMA5, LAP3, LARP1B, LAX1, LCP2, LDHAL6A, LENG9, LGI4, LHX3, LILRA1, LILRA2, LILRA4, LILRA5, LILRA6, LILRB2, LILRB3, LIN54, LINGO2, LMBR1, LMF2, LOXHD1, LPIN2, LPO,
LPP, LRATD1, LRIG3, LRP1B, LRP2, LRP6, LRPAP1, LRRC24, LRRC45, LRRC4C, LRRC71, LRRN1, LRRN3, LTN1, LUZP2, LZTS1, M6PR, MACC1, MACF1, MAGEC1, MAGEC3, MAGEE1, MAGI2, MAGOHB, MAN1A1,
MAN1A2, MAN2C1, MAP1B, MAP2, MAP3K10, MAP3K4, MAP3K9, MAP4K3, MARCHF5, MARS2, MBTPS1, MCCC2, MCHR1, MDH1B, MDN1, MED16, MEFV, MEGF10, METTL13, METTL2A, MEX3C, MFSD11, MGAM, MGAT5, MIA2,
MICALL2, MINK1, MIS18BP1, MLH3, MLLT10, MLLT6, MLXIPL, MMAA, MOGAT1, MORC1, MOSPD3, MPHOSPH8, MPZ, MRC2, MRGPRX1, MRM1, MRPL11, MRPS18A, MSH2, MSL2, MTMR4, MTNR1A, MTOR, MTR, MUC16,
MUC17, MUC5AC, MUC5B, MUCL1, MXRA5, MYH10, MYH14, MYH4, MYH7, MYO15A, MYO18A, MYO5A, MYOM2, MYT1L, NAA15, NACA, NAMPT, NAT10, NAV2, NAV3, NBEA, NBPF20, NCAM2, NCAPD3, NCF1,
NCR1, NDC1, NDUFA10, NEFL, NEK8, NELL1, NEO1, NES, NEXMIF, NFATC1, NFE2L1, NFU1, NFYC, NGEF, NGFR, NGRN, NIBAN1, NIPAL3, NLGN4X, NLRP10, NLRP13, NLRP3, NLRP5, NLRP6, NLRP8,
NLRP9, NNAT, NOC2L, NOCT, NOL4, NOLC1, NOS3, NOTCH3, NOX3, NPAS4, NPL, NPNT, NR1D1, NR1H4, NR2C1, NR3C1, NRAS, NRXN1, NT5DC3, NTN4, NTRK2, NUCB2, NUDCD2, NUDT12, NUP153,
NUP205, NUP210L, NUP42, NUP98, NVL, NYAP2, OBSCN, OCA2, OGA, OGFRL1, OLFML2B, ONECUT1, OPA1, OPN4, OR10K1, OR10V1, OR10Z1, OR1L6, OR1N2, OR2F2, OR2T6, OR2W3, OR2Y1, OR2Z1, OR4A16,
OR4C46, OR4N5, OR51T1, OR52B6, OR5AP2, OR5H14, OR6C3, OR6K3, OR6N1, OR7G2, OR8U3, OR9K2, OSBPL2, OSBPL3, OSM, OVCH1, OVGP1, P2RY12, P3H1, P4HA3, PAAF1, PACSIN1, PACSIN2, PAH, PAIP2B,
PAK5, PALLD, PALS2, PAM, PANK2, PARD3, PC, PCBP2, PCDH9, PCDHA13, PCDHA2, PCDHA3, PCDHA4, PCDHA6, PCDHA9, PCDHB13, PCDHB14, PCDHB16, PCDHB7, PCDHB8, PCDHGA12, PCDHGA4, PCDHGA5, PCDHGB4, PCF11,
PCLO, PCNT, PCP2, PCSK6, PDCD1, PDCD11, PDE11A, PDE1C, PDE4B, PDE4DIP, PDGFRB, PDIA4, PDS5A, PDZD2, PEAK1, PEBP1, PELO, PGBD4, PGP, PGR, PHF2, PHF21B, PHLPP2, PHOSPHO2, PI4KB,
PIBF1, PIGG, PIM1, PIP4K2A, PIP4P1, PITPNB, PITRM1, PKD1, PKD2L1, PKDREJ, PKHD1, PLA2G4F, PLCD1, PLCE1, PLCG1, PLCXD3, PLD5, PLEK2, PLEKHA4, PLEKHA5, PLEKHD1, PLEKHG1, PLG, PLXDC1, PLXNB1,
PMEL, PNKD, PNPO, PNPT1, POLE, POLR1G, POLR2A, POLR2F, POM121L2, POT1, POTEA, POU2F2, POU5F1, PPP1R12B, PPP1R15B, PPP1R18, PPP3R2, PPP4C, PRAM1, PRC1, PRCC, PRDM16, PRDM7, PREX2, PRH1,
PRKD1, PRKDC, PRODH2, PROX2, PRPH2, PRR19, PRRC2A, PRRC2C, PRSS27, PRSS45P, PSG1, PSG6, PSMC5, PSMD1, PSMD11, PSMD8, PSME4, PSORS1C2, PSTPIP2, PTCH2, PTPN6, PTPRB, PTPRK, PUS7, PXDN,
RAB11FIP1, RAB28, RAB5C, RABGAP1, RABGAP1L, RADIL, RAI1, RALA, RAMP2, RANBP2, RARRES1, RASAL3, RBCK1, RBM15B, RBM43, RBSN, RDH5, REG1A, RELA, RELL1, REPS2, RERE, REV3L, REXO2, RGL2,
RGPD3, RHBDD2, RIC8B, RICTOR, RIPK2, RIPK4, RNF17, RNF4, RNF6, ROBO4, RORC, RPGR, RPGRIP1L, RRAGD, RRM1, RSAD2, RSPO2, RTN3, RUSC2, RUVBL1, RYR1, RYR3, SACS, SALL3, SALL4,
SAMD3, SAP130, SARNP, SAXO6, SCAND3, SCARA3, SCARA5, SCARB1, SCN10A, SCN1A, SCN4A, SCN5A, SCN7A, SCN9A, SCUBE1, SCYL1, SDCCAG8, SDHC, SDK2, SEC31A, SELP, SEMA3B, SEMA3F, SEMA6C, SEMA6D,
SENP3, SENP6, SERF2, SERINC4, SERPINB2, SERPINE1, SERPINI1, SETD5, SEZ6L2, SFMBT1, SFPQ, SGF29, SGK2, SGSM1, SH2B1, SH3BP4, SH3BP5L, SH3RF1, SHANK2, SHF, SIGLEC7, SIPA1, SIPA1L1, SIPA1L3, SIRPD,
SIX1, SLAIN2, SLC15A4, SLC16A14, SLC17A6, SLC1A3, SLC22A15, SLC25A10, SLC25A24, SLC25A3, SLC25A31, SLC26A2, SLC26A7, SLC26A8, SLC27A6, SLC32A1, SLC35H1, SLC38A12, SLC38A4, SLC39A1, SLC39A11, SLC39A8, SLC41A3, SLC45A3, SLC5A11,
SLC5A12, SLC7A5, SLC8A3, SLC9C2, SLC9D1, SLCO4A1, SLIT2, SLITRK2, SLITRK6, SLMAP, SLX4, SMARCB1, SMARCD2, SMC2, SMG7, SMPD4, SNAP91, SNCAIP, SNRNP200, SNTG1, SON, SORBS2, SORCS2, SORCS3, SORL1,
SOX18, SP1, SPAG17, SPHK1, SPINK5, SPOCK3, SPP1, SPPL2A, SPTBN4, SPTLC3, SRBD1, SRCAP, SREBF1, SREBF2, SRF, SRP68, SSH2, ST6GALNAC2, ST8SIA6, STAG2, STAG3L4, STARD3, STAT2, STC2, STK11,
STK16, STK32A, STK38, STK39, STON1-GTF2A1L, STRAP, STRC, STX6, STXBP5L, SUMF2, SV2B, SYMPK, SYNE1, SYNE2, SYNJ2, SYNPO, SYNPO2L, SYT10, SYT12, SYT15, SYT8, TACC2, TADA3, TAF15, TANC2,
TBC1D1, TBC1D20, TBC1D2B, TBC1D31, TBC1D5, TBC1D9B, TCF4, TCHH, TENM1, TENM2, TENM4, TERF1, TERT, TET3, TEX11, TEX15, TEX2, TEX264, TEX35, TFAP2D, TFDP1, TFDP3, TFR2, TG, TGIF2,
TGM3, TGM6, TH, THBS1, THBS4, THEMIS, THOC2, THRB, TIMELESS, TJP1, TLCD3B, TLE2, TLL1, TLN2, TLR4, TMC7, TMC8, TMEM100, TMEM109, TMEM130, TMEM144, TMEM164, TMEM196, TMEM200A, TMEM50B,
TMEM9, TMTC1, TMX2, TNC, TNF, TNFRSF10B, TNIK, TNNI3K, TNPO1, TNPO3, TNRC6B, TNS1, TNS2, TNS3, TNXB, TOGARAM2, TOP2A, TOP2B, TOP3A, TOX2, TP53I13, TPK1, TPO, TPR, TPT1,
TRDN, TREM1, TRIB3, TRIM16L, TRIM3, TRIM41, TRIM42, TRIM51, TRIM55, TRIM62, TRIM7, TRIP11, TRPC1, TRPM1, TRPV5, TRPV6, TSPAN32, TSPYL1, TTLL10, TTN, TUBA1C, TUBA3C, TUBA3E, TXLNA, TXNIP,
TYR, TYW1, UAP1, UBAP2L, UBE2H, UBE2J2, UBOX5, UBR2, UBR4, UGT1A5, UGT2A1, UGT2B15, UGT2B28, UHMK1, UIMC1, ULK1, UMOD, UMODL1, UNC13A, UNC45A, UNC5CL, UNC79, UNC80, UQCRFS1, UROC1,
USP22, USP34, USP37, USP40, USP42, USP53, UTP14A, UTP25, VARS1, VARS2, VCAN, VEGFC, VILL, VIM, VPS13A, VPS13B, VPS13C, VPS13D, VPS16, VPS52, VPS72, VWA3A, VWA5B1, WASHC5, WASL,
WBP2NL, WDFY3, WDR48, WDR49, WEE1, WHAMM, WNK4, WNT11, WNT5B, WNT8B, WNT9B, WT1, XAB2, XPO5, XRCC6, YRDC, YTHDC1, YY2, ZBTB17, ZBTB35, ZC3H7A, ZDBF2, ZDHHC12, ZDHHC13, ZDHHC14,
ZFC3H1, ZFP28, ZFP57, ZFP64, ZFTRAF1, ZFYVE26, ZFYVE28, ZIC4, ZMYND8, ZNF10, ZNF107, ZNF143, ZNF16, ZNF180, ZNF189, ZNF222, ZNF225, ZNF280D, ZNF285, ZNF300, ZNF329, ZNF385C, ZNF385D, ZNF394, ZNF407,
ZNF436, ZNF438, ZNF44, ZNF474, ZNF488, ZNF510, ZNF512, ZNF514, ZNF534, ZNF546, ZNF559, ZNF561, ZNF568, ZNF569, ZNF574, ZNF585B, ZNF587, ZNF592, ZNF608, ZNF609, ZNF618, ZNF641, ZNF667, ZNF670, ZNF687,
ZNF700, ZNF730, ZNF746, ZNF749, ZNF782, ZNF788P, ZNF793, ZNF8, ZNF804B, ZNF831, ZNF836, ZNF839, ZNF845, ZNF99, ZNHIT1, ZSWIM8

Gene set: CP66-MEL
